Compound: Mevastatin
Species: Homo sapiens
Database: DSigDB
Evidence: PubChem bioassay activity

Targets (10):
- AR (androgen receptor): Ratio Potency (uM) 11.9856 uM; Potency 15.089 uM
- CYP19A1 (cytochrome P450 family 19 subfamily A member 1)
- DRD2 (dopamine receptor D2)
- IDH1 (isocitrate dehydrogenase (NADP(+)) 1): Potency 4.1095 uM
- JAK2 (Janus kinase 2)
- NPSR1 (neuropeptide S receptor 1): Potency 15.8489 uM
- NR0B1 (nuclear receptor subfamily 0 group B member 1)
- NR3C1 (nuclear receptor subfamily 3 group C member 1)
- SMARCA2 (SWI/SNF related BAF chromatin remodeling complex subunit ATPase 2)
- TDP1 (tyrosyl-DNA phosphodiesterase 1): Potency 14.581 uM
